Top 500 up genes for SARS-CoV-2 infection in Mesocricetus auratus hamster lung Day 2 from GSE162208
Homo sapiens, Enrichr library COVID-19 Related Gene Sets 2021

Study: GSE162208
Set type: gene sets from coronavirus studies: infection signatures, host interactors and screen hits
Resource: https://maayanlab.cloud/covid19/

Genes (368):
ABCA1, ABCA6, ABCC9, ACKR4, ACOD1, ACSS3, ADAR, ADGRG5, AFF1, AGRN, AICDA, AIRE, ALG11, ANGPTL1, ANGPTL6, ANKFY1, APBA1, APOBEC1, APOL6, ARC, ARG1, ARID5B, ARRDC3, ATAD1, ATAD2,
ATF3, AZI2, B2M, BAK1, BRCC3, BST2, BUB1B, C1QB, C4B, CASP1, CASP7, CBFB, CBLB, CCL5, CCL7, CCN2, CCR2, CCR5, CCRL2, CD274, CD2AP, CDA, CEP120, CERKL, CGGBP1,
CH25H, CHD6, CHRDL1, CHST15, CLEC12A, CLIC4, CLSPN, CMIP, CMPK2, COA7, COBLL1, COL25A1, COL4A3, COL6A5, CPEB4, CPM, CPNE3, CRIM1, CSRNP1, CTSK, CTSO, CXCL10, CYP2E1, DDIT4, DDX3X,
DDX60, DEK, DHX58, DLL1, DNAJC16, DOCK4, DTX3L, DUSP1, ECE1, EDEM3, EGR1, EIF2AK2, EML4, ENC1, EPSTI1, ERAP1, ETNK1, EXOC4, EXOC6, EXOC6B, F2RL2, F5, FANCA, FAS, FBXO39,
FCHO2, FGD2, FKBP5, FMNL2, FMO3, FNDC3A, FOS, FOSL2, FZD4, GBP2, GBP5, GBP7, GCNT1, GDA, GFOD1, GNGT2, GPCPD1, GPR17, GPR35, GTPBP2, GZMA, HAUS1, HELB, HELZ2, HERC4,
HERC6, HIVEP1, HK2, HLF, HPGD, HSH2D, ID4, IDO1, IDS, IFI44, IFIT2, IFITM2, IFRD1, IL10RA, IL15RA, IL1RAP, INSIG1, IRF2, IRF7, IRF9, IRS2, ISG15, ISLR2, ITGA2B, ITGA4,
ITGA6, KCNJ2, KHDRBS3, KIT, KLF6, KLHL23, KLHL24, KLHL4, LACC1, LAMP2, LAP3, LATS1, LEPR, LGALS3BP, LGALS8, LGALS9, LIN7C, LPL, LPXN, LRAT, LRCH3, MAFB, MAPK1IP1L, MBTPS2, MCL1,
MCM4, MED13, MED13L, MED14, MERTK, MFAP3L, MIER3, MITD1, MLKL, MOB1B, MORC3, MPP3, MPP7, MS4A4A, MSR1, MTCP1, MTM1, MX1, MX2, MYBL1, MYD88, NAMPT, NAP1L5, NCOA2, NEDD4,
NEK2, NLRC4, NLRC5, NMI, NOD2, NPR3, NRP2, NT5C3A, NUDT12, OAS2, OLFM4, OPRD1, OTUD7B, PAFAH1B2, PAK2, PARP10, PARP12, PARP3, PARP9, PATL1, PCGF5, PDE4B, PDGFRA, PER1, PER2,
PFKFB3, PFKFB4, PGGHG, PHRF1, PIAS1, PICALM, PIK3AP1, PIK3C2A, PIK3R5, PLA2R1, PLEKHA2, PLEKHA7, PLEKHG1, PLEKHN1, PML, POLA1, PPA1, PPP1CB, PPP1R15B, PPP2R5E, PPP4R3B, PRKACB, PRKG1, PRPF40A, PRSS23,
PSMB8, PSMB9, PTBP3, PTPRC, PTPRJ, PXK, RAB6A, RAB8B, RANBP10, RAPGEF4, RB1, RBM43, RFWD3, RICTOR, RIGI, RIN2, RIPK1, RNASE6, RNASEL, RNF114, RNF125, RNF31, RPGRIP1L, RSAD2, S100A8,
S100PBP, S1PR1, SAMSN1, SCARB2, SCEL, SECISBP2L, SELL, SEMA4D, SENP7, SERPING1, SETD7, SGMS2, SIGLEC1, SIK1, SIRT1, SLAMF8, SLAMF9, SLC12A1, SLC20A1, SLC2A3, SLC2A6, SLC30A1, SLC35G1, SLC39A14, SMCHD1,
SNCA, SNX27, SOAT1, SOCS1, SPATA18, SPATS2L, SPPL2A, SSX2IP, STAT1, STAT2, STOML1, SUZ12, SYNJ1, TAP1, TAP2, TAPBP, TBC1D9, TBK1, TCF20, TDP2, TDRD7, TFCP2L1, THEMIS2, TIFAB, TIMP3,
TLDC2, TLR1, TLR3, TLR6, TMEM106A, TMF1, TNFRSF14, TNFSF10, TNFSF8, TOR1AIP1, TP53INP1, TRIM21, TRIM25, TRIM56, TRPM2, TTPA, TTYH2, TUT4, UBA7, UBE2L6, UBR1, UHRF1, UNC93B1, USP25, USP32,
USP33, VCPIP1, VGLL3, WSCD1, XDH, XIAP, XPOT, ZBP1, ZBTB10, ZBTB22, ZBTB38, ZBTB6, ZC3HAV1, ZCCHC2, ZDHHC17, ZEB2, ZFP36, ZNFX1
